GO term: regulation of protein localization to cell surface
Species: Caenorhabditis elegans
Database: Gene Ontology annotations
Description: Any process that modulates the frequency, rate or extent of protein localization to the cell surface.
Identifier: GO:2000008
Synonyms: regulation of protein localisation at cell surface; regulation of protein localization at cell surface
Parent terms: is a regulation of protein localization
Regulates: regulates protein localization to cell surface
Child terms with annotated genes: negative regulation of protein localization to cell surface (2); positive regulation of protein localization to cell surface (2)
Aspect: biological process
Evidence codes: IMP mutant phenotype

Genes annotated directly (2):
- ubc-13 (Ubiquitin-conjugating enzyme E2 13): involved in, IMP PMID:21179194
- uev-1 (Ubiquitin-conjugating enzyme E2 ): involved in, IMP PMID:21179194

Further genes annotated to more specific terms (4):
wdr-20, wdr-48, kpc-1, gopc-1
